# GTF3C2 (general transcription factor IIIC subunit 2)

Organism: Homo sapiens
Source: TransmiR v3, ChIP-seq

Level 1: binding at a predicted promoter (102):
hsa-mir-6807, hsa-mir-33b, hsa-mir-619, hsa-mir-5087, hsa-mir-6892, hsa-mir-625, hsa-mir-4519, hsa-mir-6748, hsa-mir-4477a, hsa-mir-4779, hsa-mir-4521, hsa-mir-6884, hsa-mir-628, hsa-mir-7976, hsa-mir-922, hsa-mir-555, hsa-mir-3657, hsa-mir-3975, hsa-mir-25, hsa-mir-106b, hsa-mir-4726, hsa-mir-4730, hsa-mir-6849, hsa-mir-6512, hsa-mir-6843,
hsa-mir-4638, hsa-mir-92b, hsa-mir-3164, hsa-mir-6840, hsa-mir-5706, hsa-mir-30b, hsa-mir-339, hsa-mir-3193, hsa-mir-5787, hsa-mir-1200, hsa-mir-21, hsa-mir-30d, hsa-mir-604, hsa-mir-663a, hsa-mir-4530, hsa-mir-938, hsa-mir-3927, hsa-mir-6779, hsa-mir-624, hsa-mir-93, hsa-mir-4737, hsa-mir-4491, hsa-mir-5697, hsa-mir-1234, hsa-mir-4501,
hsa-mir-4522, hsa-mir-6070, hsa-mir-6784, hsa-mir-6783, hsa-mir-10396a, hsa-mir-8089, hsa-mir-3163, hsa-mir-3648-1, hsa-mir-6828, hsa-mir-3622a, hsa-mir-4999, hsa-mir-6724-3, hsa-mir-3648-2, hsa-mir-7108, hsa-mir-939, hsa-mir-620, hsa-mir-3155b, hsa-mir-6724-1, hsa-mir-6825, hsa-mir-6501, hsa-mir-6826, hsa-mir-3928, hsa-mir-6506, hsa-mir-3117, hsa-mir-5094,
hsa-mir-7112, hsa-mir-5688, hsa-mir-6777, hsa-mir-4258, hsa-mir-6823, hsa-mir-8078, hsa-mir-4295, hsa-mir-3691, hsa-mir-6819, hsa-mir-3165, hsa-mir-3183, hsa-mir-3919, hsa-mir-4734, hsa-mir-10401, hsa-mir-4646, hsa-mir-6726, hsa-mir-12136, hsa-mir-3177, hsa-mir-3137, hsa-mir-346, hsa-mir-6800, hsa-mir-5009, hsa-mir-4753, hsa-mir-589, hsa-mir-1538,
hsa-mir-760, hsa-mir-7109

Level 2: binding at a promoter supported by high-throughput data (31):
- hsa-let-7g
- hsa-mir-103a-1
- hsa-mir-1285-1
- hsa-mir-1291
- hsa-mir-1303
- hsa-mir-3139
- hsa-mir-3615
- hsa-mir-4485
- hsa-mir-4658
- hsa-mir-4663
- hsa-mir-4685
- hsa-mir-4720
- hsa-mir-4742
- hsa-mir-4744
- hsa-mir-5006
- hsa-mir-5194
- hsa-mir-548n
- hsa-mir-591
- hsa-mir-664a
- hsa-mir-6740
- hsa-mir-6766
- hsa-mir-6781
- hsa-mir-6813
- hsa-mir-6816
- hsa-mir-6835
- hsa-mir-6844
- hsa-mir-6862-1
- hsa-mir-6862-2
- hsa-mir-6876
- hsa-mir-6878
- hsa-mir-8073
